Relations of Homo sapiens GBP6 in curated interaction databases, through Pathway Commons

GBP6 interacts with DHX9 (IntAct/BioGRID) [PMID 30021884]; FNDC5 (BioGRID) [PMID 33961781]; FRMD1 (IntAct/BioGRID) [PMID 28514442, 33961781]; GBP7 (IntAct/BioGRID) [PMID 28514442, 33961781]; H1-1 (IntAct/BioGRID) [PMID 30021884]; H1-2 (IntAct/BioGRID) [PMID 30021884]; H1-5 (IntAct/BioGRID) [PMID 30021884]; HSF2 (BioGRID) [PMID 33961781]; PLEC (IntAct/BioGRID) [PMID 30021884]; PRKN (BioGRID) [PMID 35256949]; RPS6KA1 (BioGRID) [PMID 36736316]; RPS6KA3 (BioGRID) [PMID 36736316]; RPS6KA4 (BioGRID) [PMID 36736316]; RYBP (IntAct/BioGRID) [PMID 34316702]; SIRT5 (IntAct/BioGRID) [PMID 28514442]; SRRT (BioGRID) [PMID 33961781]; STK11 (BioGRID) [PMID 33961781]; TP53 (BioGRID) [PMID 32807901].